Compounds and their targets, DrugCentral
Organism: Clostridium perfringens (strain 13 / Type A)

amoxicillin: Penicillin-binding protein 1A (pbpA; enzyme)
ampicillin: Penicillin-binding protein 1A (pbpA; enzyme)
benzylpenicillin: Penicillin-binding protein 1A (pbpA; enzyme)
carbenicillin: Penicillin-binding protein 1A (pbpA; enzyme)
cefacetrile: Penicillin-binding protein 1A (pbpA; enzyme)
cefaclor: Penicillin-binding protein 1A (pbpA; enzyme)
cefalotin: Penicillin-binding protein 1A (pbpA; enzyme)
cefapirin: Penicillin-binding protein 1A (pbpA; enzyme)
cefazolin: Penicillin-binding protein 1A (pbpA; enzyme)
cefmetazole: Penicillin-binding protein 1A (pbpA; enzyme)
cefonicid: Penicillin-binding protein 1A (pbpA; enzyme)
cefoperazone: Penicillin-binding protein 1A (pbpA; enzyme)
ceforanide: Penicillin-binding protein 1A (pbpA; enzyme)
cefotetan: Penicillin-binding protein 1A (pbpA; enzyme)
cefotiam: Penicillin-binding protein 1A (pbpA; enzyme)
cefoxitin: Penicillin-binding protein 1A (pbpA; enzyme)
cefprozil: Penicillin-binding protein 1A (pbpA; enzyme)
cefradine: Penicillin-binding protein 1A (pbpA; enzyme)
ceftizoxime: Penicillin-binding protein 1A (pbpA; enzyme)
cefuroxime: Penicillin-binding protein 1A (pbpA; enzyme)
cloxacillin: Penicillin-binding protein 1A (pbpA; enzyme)
cyclacillin: Penicillin-binding protein 1A (pbpA; enzyme)
dicloxacillin: Penicillin-binding protein 1A (pbpA; enzyme)
floxacillin: Penicillin-binding protein 1A (pbpA; enzyme)
loracarbef: Penicillin-binding protein 1A (pbpA; enzyme)
mezlocillin: Penicillin-binding protein 1A (pbpA; enzyme)
nafcillin: Penicillin-binding protein 1A (pbpA; enzyme)
oxacillin: Penicillin-binding protein 1A (pbpA; enzyme)
phenoxymethylpenicillin: Penicillin-binding protein 1A (pbpA; enzyme)
piperacillin: Penicillin-binding protein 1A (pbpA; enzyme)
ticarcillin: Penicillin-binding protein 1A (pbpA; enzyme)
